Organism: Mus musculus
Source: TFLink, small- and large-scale evidence (part 1 of 3)

Targets (8354):
Npsr1, Kcnh1, Zfp1006, Skic2, Gm9776, Sapcd1, Lrrc7, Ttf1, Rasal2, Atg2b, Prkar1a, AW554918, Col5a1, Nup205, Pbx4, AY074887, Zfp804a, Ehmt2, Msantd1, Helz, Rdh11, Nr5a1, Arfrp1, Slc5a4a, Cyp27b1,
Cimip2c, Tbx19, Prkca, Lrrk1, Igsf9b, Gm11939, Phb2, Plppr1, Pla2g1b, Eftud2, Hck, Rnf167, Tnfrsf25, Ccser1, Lin9, Enpp3, Map2, Xrn1, Abcc9, Slc7a15, Paf1, Astn1, Pltp, Gm21798, Calr4,
Acad11, Tsen15, Tmem18, Mecom, Daam2, Mroh1, Sh3gl3, Abcc6, Dok2, Kif20a, Osbpl2, Gm15091, Sec61a1, Myoz1, Cacna1i, Gnas, Gulp1, Inpp5j, Sbspon, Nup58, Six1, Cartpt, Niban1, Dnd1, Gsto1,
Rock1, Cobll1, Ilk, Ndufab1, Ccdc12, Gabra2, Slc67a1, Spata24, Shisa5, Hmgb2, Ppp3cb, Cacna1g, Fam78a, Runx1t1, Ggt7, Rhd, Exph5, Lancl3, Kcnj14, Bcat1, Kcnn4, Clpb, Dapp1, Garem1, Nadsyn1,
Zc2hc1a, Olfml2a, Hoxb3, Atf7, Amdhd1, Tgm2, Lama3, Spatc1l, Kcnd3, Tmem234, Stk31, Snap25, Zfp995, Slc35f5, Serpinb9d, Ralgds, H2-DMb1, Kank1, Rae1, Erich3, Psmd1, Map4k4, Nf2, Fcrl1, Gpr107,
Htr1d, Tmem161a, Pex19, Slc14a1, Npr3, Parm1, Elf5, Fras1, Krtap12-1, Gapvd1, Ttc39c, Wdr4, Efcab3, Abca12, Rftn1, Pcdha1, Secisbp2l, Pdlim3, Bsg, Chrm2, Acad8, Birc6, Trak2, Smim17, Art4,
Colq, Plb1, Fam216a, Stk4, Ido2, 4930583I09Rik, Fmn1, Bpifa6, Myl10, R3hcc1, Slc4a1, Pik3r2, Pgap4, Dcst1, Ctsk, Gak, Tmem154, Gabarap, Tbccd1, Sec24d, Kit, Msh2, Tmem150c, Rgs14, Erbb3,
Ube2q1, Bcs1l, Lbhd2, Fgf9, Cntnap5c, Uba1y, Or10a3m, Bglap2, Hfm1, Ptprn2, Ndst3, Casc3, Gsg1, Fbxw4, Zpbp2, Ptprz1, Th, Tle3, Meak7, Dclre1a, Abcc2, Unc80, Spred2, Nupr1, Lgi4,
A630095N17Rik, Sphkap, Cmtr1, St7, Mapda, Itpripl1, Zfp108, Serpina1f, Ube2o, Scarf1, Slco3a1, Gm11541, Luzp1, Dctn1, Slc16a8, Tmprss9, Arhgap1, Gria1, Hoxb9, Nsf, Sncg, Nkx2-1, Prss44, Aste1, Defb15,
Sun2, Gm20517, Map3k5, Nr1i3, Crlf1, Cdiptos, Il20rb, Slx4, Cracr2a, Gstm1, Sult6b1, Cyth3, Mid1, Golga5, Agfg2, Cxcr6, Hycc1, Mtcl3, Btc, Plcb2, Snx8, Mslnl, Klhl34, Slc11a1, Cyb5a,
Gm10549, Pced1b, Tk1, Tmem222, Gon4l, Hhipl2, Grb7, Ppp1r16a, Ppat, Crebrf, Matn3, Atad1, Golim4, Socs6, Hs3st3a1, Ephb2, Sec16b, Tmem150b, Wee1, Spaca7, Ldha, Disp1, C4b, Megf6, Cuzd1,
Atp6v0a2, Marchf4, Senp7, Gm10722, Pmf1, Il10, Myh10, Fcna, Elovl2, Vav3, Eva1c, Ubl3, Atoh8, L3mbtl4, Helz2, Ptgfr, Qprt, Wdr75, Tcf7l2, Mbd5, Clgn, Pgbd1, Vps33a, Tmem269, Usp32,
Tmem54, Stk38, Camta1, Cacnb2, Fkbp10, Pate9, Pomgnt1, Ptbp2, Fam184a, Lrriq1, Fstl5, Hipk2, Thtpa, Hopx, Cog6, Frem1, Opcml, Cfap61, Cyb5r2, Rnf214, Aadat, Acap3, Exoc1l, Nkx2-6, Nucb1,
Tmem184a, Rpl3, Rcor3, Lzic, B230104I21Rik, Oscp1, Myo15a, Gm5901, Timeless, Eps8l1, Tnnt2, Tmem80, Emc1, Cgref1, Nagpa, Pcnx4, Stk17b, Fam222b, Amdhd2, Hnrnpr, Ntrk3, Pcx, Rccd1, Fancg, Kiss1,
Lrrc71, Kmt2e, Kcna1, Trim36, Mepce, Mt3, Fam178b, Kcnk3, Sycp3, Crebzf, Gng2, Il5, Ttll10, Slc5a4b, Brsk2, Insyn1, Trim3, Ccnb1ip1, Spata20, H2-DMb2, Lin37, Esr1, Exoc4, Trp73, Gm17617,
Otx1, Cp, Gm10959, Ahnak2, Dusp7, Clk2, Etv4, Fuca2, Ccn1, Cd244a, Cyp2j8, Lrp2, Zdhhc25, Crtam, Ndufb5, Med20, Hpx, Ccdc38, Ccdc77, Nphs2, Pdgfc, Nadk2, Dchs1, Eif2b4, Tmt1a3,
Tceal3, Tbck, Pisd, Tspan7, Acaa1b, Or13c7, Usp45, Pfas, Fasn, Cd300c2, Plcb4, Ppp2r2b, Lpcat1, Chtf18, Mogat1, Slc39a6, Ldhc, Slc44a3, Fshr, 1700128F08Rik, Rars1, Tesk2, G3bp2, Rtn2, Nms,
Gpank1, Stxbp2, Kdg4, Vwc2, Zfp503, Zfp9, Fat4, Prdm14, Grik1, Dapk1, Dennd10, Sulf2, Usp22, Igfbp2, Tekt2, Akr1cl, Marveld1, Bank1, Vmn1r54, Kcnab3, Prrt2, Pde1a, Spaca3, Daw1, Fam169b,
Guk1, Gdpd3, Cd46, Gpr35, Chd4, Crabp2, Tmem219, Atp2b3, Irag2, Bace2, C2cd4b, Gm11116, 4930555F03Rik, Ppp3ca, Vcam1, Kbtbd13, Pithd1, Eif5a2, Fezf2, Gpr75, Lpin1, Fgf13, Sycp2l, Sparc, Mthfsd,
Hepacam2, Stx18, Nipal3, Caps2, Nr1h3, Hectd1, Col9a3, Ccr4, Extl1, Slc60a2c, Trafd1, Rorc, Ccl1, Deptor, Fam163b, Surf6, Sharpin, Arl11, Calcr, Eif6, Art3, Slc72a1, Bhlha15, Kat6b, Fmo1,
C3, Krt33a, Ntrk2, Ly6g6e, Folr1, Cfap45, Prdm12, Kcnq2, Rnf122, Lair1, Adgrv1, Itsn1, Gjc3, Gclm, Prrt1, Aox1, Tgm7, Hs6st3, Gemin7, 6430550D23Rik, Ikbkb, Ark2c, Dhx16, Mdga1, Galnt9,
Tmem125, Crybg3, Ccng1, Htr2a, Dhrs1, Ptprk, 1700031F05Rik, F13b, Ms4a10, Vwa3b, Trim60, Atcay, Spaca6, Fndc8, Cbln4, Abraxas2, Dnase1l3, Gm49948, Anapc5, Tm9sf5, Pofut1, Ccdc191, Kank3, Nfyb, Gabbr1,
Slc7a1, Fubp3, Acad12, Gtf2ird1, Map3k7cl, Ass1, Pla2g7, S100a16, Spata16, Abl1, Trpm3, Pcnx2, Lypd3, Cc2d1a, Klhl32, Adam8, Nle1, Ccdc9, Alas2, Scd1, Ushbp1, Pwwp3a, Csnk1e, Phkg1, Fbxo10,
Xylt2, Gzmg, Rev3l, Mtmr10, 9230112D13Rik, Ube2h, Mall, Ccdc40, Esyt3, Elapor2, Inhbe, Mroh3, Mrpl32, Itk, Rpa3, Far2, Methig1, Chd2, Kcnk10, Slc37a2, Sack1c, Sfmbt2, Mapk4, Phldb3, Prdm13,
Ppp1r12b, Wdr7, Acot12, Fam114a2, Akr1b10, Rpl34, Synpo, Or10p21, Tmprss7, Gm1110, Slc25a54, Irf8, Zfand1, Pias1, Klhdc10, D430041D05Rik, Liph, Pramel13, Upk3a, Hddc2, Foxp1, Or8s10, Trav6-3, Tbl3, Cfap73,
Gsdma3, Ubac1, Kcnd2, Ccdc172, Abhd15, Lsp1, Ms4a20, Slc9a8, Pla2g2a, Dhx35, Pcolce, Pkig, Zmynd12, Dlg4, Dcdc2c, Fam117a, Rmc1, Tmem209, Agpat4, 4930447C04Rik, Sag, Smtnl2, Atp5f1a, Gm4553, Itga10,
Pram1, Acy1, Xirp1, Csf2, Rspo4, Stxbp1, Bmal2, Abcc12, Nup210, Gmip, Slc46a3, Garre1, Arhgap4, Slc1a6, Triml2, Ttc28, Abcg3, Ttc39b, Ankrd54, Ube2r2, Psmd4, Rnf43, Krt6b, Ankrd48, Ttc23,
B4galt5, Nckap5, Dzip1l, Prr16, Vav1, Myo5c, Atm, Cyp11b2, Ubr2, Borcs5, Hoxb6, Kazn, Kdelr1, Smdt1, Med27, Gpt, Rgl1, Sult2b1, Popdc2, Rin2, Sez6l, Eml1, Folr2, Adamts12, Itih5,
Arap2, Hsd17b8, Fgf1, Ddi2, Lepr, Mgat4e, Cars1, Prkn, Nebl, Cttn, Rarg, Tmem239, Lrrc32, Nox1, Pth1r, Frmd5, Stxbp3, Pex3, Fbxw10, Cfb, Lmbr1l, Cracdl, Cep131, Itgb7, Ptk2b,
Mex3d, Lactbl1, Panx3, Slc27a2, Tmcc2, Gm28308, Spg7, Cbarp, Nkx2-2, Ucn2, Rasa3, Mvk, Malsu1, Mcm6, Muc21, Lrrn4, Med29, Cfap97d2, Rbpms2, Gm21961, Sema4g, Grm4, Asxl1, Ctnnbl1, Ddr1,
Nos1, Hapln4, Scaf11, Pnoc, Lrrfip1, Dnajc13, Obscn, Cryge, Smlr1, Slc5a11, Slc4a11, 1700129C05Rik, Lcp1, Abcf1, Ildr2, Gscdt, Slc16a11, Pctp, Minar2, Ercc1, Lrrc17, Stpg1, Cux2, Morc1, Arhgef5,
Ccl20, 4932414N04Rik, Dynlt1, Pate1, Or2o1, Heyl, Slc12a1, Pde1c, Atp8a2, Ppip5k1, Prim2, Pcdhga10, Trpm5, Ube2e2, Ms4a13, Spmip9, Itpr2, Ube2j1, Wdfy3, Slc5a2, Bmerb1, Gm43191, Dnajc5, Gnptab, Pccb,
Acbd5, Mlf1, Zfp202, Irx6, Zscan5b, Dnah11, Defb25, Scd3, Cul9, Gpr85, Vezt, Kcnt1, Mfge8, Opalin, Armc2, Sfi1, Adrb3, Gtsf1, Xrcc3, Crym, Katnal1, Hlf, S100a3, Ccdc136, Haus7,
Dgcr2, Mgl2, Arhgef10l, Slc41a2, Cd300a, Litafd, Timp1, Tbpl2, Plekha5, Ccdc92, Arg1, Lpar5, Brsk1, Nphp4, Cldn12, Ip6k1, Crhr1, Fbxo28, Met, Yap1, Zkscan5, Gm11149, Lynx1, Tardbp, Crat,
Nscme3l, Gabrd, Ccdc28b, Tars2, Otop1, Zfp568, Ifi44l, Rgs9, Idh2, Zfp992, Myo1c, Glud1, Uggt1, Trbj1-5, Etv1, Rpl41, Sdr42e1, Epb42, Kdm5c, Tc2n, H2ac23, Gtpbp2, Slc15a4, Cbx7, Nap1l2,
Gas2l2, Kctd10, Nhlrc2, Ccdc170, Wnt6, Pcnx3, Zfp58, F2, Ccdc200, Pgr15l, Cfap161, Zfp322a, Ankrd16, Ppp1r1b, Prss39, Pus7, Ttyh3, Psg18, Ppfibp1, Arpc3, Creg1, Zc3h7a, BC051665, H2ac6, Ddx43,
Spata31e2, Ephb4, Gsg1l2, Abcc3, Dusp11, Clcnka, Fmn2, Cdh2, Thra, Rph3a, Ankrd55, Cep126, Dtwd2, Rragd, Ccdc85c, Rlbp1, Megf10, Masp1, Tmcc3, Ccn6, Gm19345, Ins2, Klhdc8b, Dnajc11, Slc4a5,
Wdr27, Ighv5-4, Anxa9, 4930402K13Rik, Jakmip3, Zfp865, Immt, Polg, Scg2, Htr4, Lzts1, Cox5b-ps, Sucnr1, Pak1ip1, Gon7, Lama2, Exo5, Plcg1, Cldn10, Npdc1, Clic5, Cd8a, Map4k5, Iffo2, Meis2,
Dlgap3, Frrs1l, Fbln7, Gm20715, Etnk2, Nsg1, Ldlrad2, Egfr, Xpr1, L1cam, Cln5, Ung, Angptl8, Tcp11l1, Scnn1g, Dcps, Trim11, Hoxa6, Stc2, B3gat2, Adck5, Lrrfip2, Ahcy, Eri3, Mxd4,
Prodh, Cyp4b1, Pilrb2, Fgf6, Cep97, Meis1, Zfp763, Nipsnap2, Slc39a3, Kcnj1, Slc26a2, Cyp2d10, Cldn3, Dsp, Or2a5, Lce3f, F830045P16Rik, Tyms, Pcsk2, Gm3164, Impact, Calb1, Eno4, Mylk3, Dsc3,
Nrg2, Hnf4a, Prss43, Slc44a1, Sgsm3, Cops7a, Hmgcr, Homer3, Tsga10ip, Cers1, Hsd17b3, Nfatc2, Adamts10, Trbv13-1, 1700020N01Rik, Nat8, Slc2a5, Sh3kbp1, Tmed6, Tmem25, Wscd1, Frmpd1, Mt4, Ush1c, Trbj1-6,
Vps52, Tmem163, Brd3, Cd209a, Nmnat3, Ngp, Mtmr11, Ccser2, Fnip2, Sema3b, Pcdh17, Dnai3, Cimap1d, Prrg1, Wipf3, Nat10, Cep63, Ly6g6d, Hs3st1, Abca2, Dipk1a, Capn9, Cux1, Tex30, Unc45b,
Fam47e, Zic4, Lman1, Cypt1, Gm20662, Hdac4, Selenop, Cgnl1, Uaca, Ampd2, Unc13b, Gabrb1, C1qtnf12, Htra3, Wbp11, Pknox1, Niban2, Ms4a6b, Stat3, Nsfl1c, Xpo6, Whr1, Ctsj, Chid1, Stk36,
Eps8l2, Ank1, Cd300c, Fhit, Wars1, Cend1, Tm4sf4, Otp, Akap1, Sema5a, Sbk2, Il12b, Pcdh11x, Dgkd, Lima1, Actl7b, Pros1, Coro2b, Ccr5, Srgn, Aco2, Akain1, Spata7, Chrna2, Krtap31-1,
Asic2, Reck, Pam16, Me3, Best2, Mettl17, Ccdc51, Kpna7, Scg5, Sh2d4a, Myh2, Park7, Tbc1d17, Abhd4, Dhrs9, Tubd1, Pierce2, Tbc1d2b, Nppa, Fanca, 2310022A10Rik, Pitpnm1, Sqstm1, Aff1, 4933414I15Rik,
Tamm41, Atxn7l1, Itga3, Anapc4, Rgma, Gucy1a2, Dact2, Or9s15, Pthlh, Aldh3b3, Usp40, Kif14, Ca9, Zfp109, Unc5a, Ctxnd1, Rnf222, Magi1, Card14, Chrna10, Cys1, AK157302, Septin14, Nwd2, Htr3a,
Unkl, Irx2, Smarcb1, Mc4r, Tmem235, Dnajb8, Rgs22, N4bp2, Cdk5rap2, Mpz, Snx22, Gabra1, Syk, Ndufb3, Sipa1l1, Parp4, Nr2f1, Mamld1, Mcoln3, Adh4, Cyp2c23, Katna1, Slc22a4, Hltf, Ltbp4,
Tmem265, Rrp8, Smco4, Sox13, Esam, Gata4, Hpn, Pals2, Sh3bp2, Usp51, Ptgr2, Vldlr, Dzip3, Txnip, St6galnac4, Doc2b, Aqp7, Aven, Aars1, Mccc1, Pwwp2a, Stx4a, Larp1b, Map3k7, Avpr1b,
Cyp21a1, Sema3c, Ocstamp, Gm20696, Lilra6, Il17re, Mpped1, Pde4dip, Nlrp2, Rgs11, Arhgap8, Pglyrp1, AY761185, Ism2, Aplf, Ppp4r4, Lgals9, Dnah7c, Fhip1b, Prkcq, Phactr4, Nrdc, Ankrd50, Fam171a1, Klhl35,
Muc5b, Coq8b, Rerg, Lhx6, Caln1, Mtnr1b, Znrf3, Slc34a2, Psmd13, Shkbp1, Topbp1, Btf3, Plekha4, Padi3, Ankrd53, Scgb2b26, Pbrm1, Gtf3c3, Pcdh1, Zfp981, Srpk2, Ccna2, Arhgef28, Gm11037, Aamp,
Syt11, Tdrp, Vps36, Hsf4, Tex19.1, Gabrg3, Traf3ip2, Utrn, Adam33, Defb45, Stn1, Pllp, Bpifb5, Fgf20, Tacr2, Scn2a, Pnpla6, Ercc2, Lyz1, Fbxo5, Tex29, Tnfaip3, Efcab6, Mrtfa, Cadm2,
Gm10717, Dbndd1, Hmgcs2, Cpm, Got1, Vpreb1a, Tnfsfm13, Myo18a, Btbd9, Ghr, Fbxl2, Rbbp8nl, Hoxd8, Cited1, Fbxw27, Lhcgr, Lzts3, C1qtnf6, Cdc45, Ca5a, 2310061I04Rik, Barhl1, Slc5a9, Dach2, Ahsg,
Tns3, Tat, Tmprss5, Metap2, Kcnk15, Cfdp1, Ecel1, Il13, Det1, Ppp1r16b, Coq8a, Aebp2, Slc22a8, Faxc, Nxpe2, Cd28, Ehf, Tmc7, Prl3c1, Tnfrsf12a, Dbh, Plxnb2, Acss2, Tjp1, Slco4a1,
Shroom3, Fer, Trpm6, Qrich2, Ocm, Col16a1, Cep41, Cth, Parp9, Cd164l2, Nos1ap, Cnpy4, Oasl1, Lhpp, Gnai2, Fn1, Spats2l, Ece2, 4931429L15Rik, Cabcoco1, Hephl1, Spag16, Ntan1, Donson, Dnmt3l,
Hip1r, Cmc2, Chrna6, Mymx, Oas1f, Bcl9, Sntg2, Prr29, Adamts20, Phf12, Cdh18, Col9a2, Crybg2, Reep3, Dmkn, Gnpnat1, Fabp3, Smurf1, Nodal, Ighv5-12, Scara3, Nectin4, Kcnmb1, Rnf183, Col5a3,
Phf11a, Snhg11, Chrna9, Dcdc2a, Chp2, Gm5941, Rasl11a, Dpy19l2, Htra1, Dmd, Arrdc5, Slc68a1, Fabp12, Smtn, Abhd14a, Krt2, Vps39, Sgcg, Synpo2l, Gm20479, Stau1, Atp10a, Ash2l, Odf4, Skap1,
Lypd4, Cfap206, Cmtm1, Ankrd68, Bcam, Hoxa2, Tanc1, Phyhd1, Nlgn1, Fga, Meox2, Schip1, Akap7, Abcg8, Il1b, Trav13d-4, Arhgef40, Mroh7, Bsx, Ankrd22, Gpr180, Nmnat2, Krtdap, Ap1g2, Pawr,
Dcbld1, Slc1a5, Cemip, Rcn3, Phactr1, Pabpc6, Mgarp, Btd, Ptpn3, Ube2ql1, Azin2, Npy2r, Foxp2, Dock2, Ankra2, Ctdsp2, Igfals, Thrb, Trmt10a, Sema4c, Bmp3, Nudt16l2, Ano1, Naaladl2, Lsm14b,
Pdzd11, Krt26, Spo11, Gm3411, Cldn11, Gm12728, Cog4, Svop, Pcdh18, Auts2, Dbn1, Lrrc10b, Nrbp1, Dnmt3a, Ccdc30, Sephs1, Ankrd45, Slc28a3, Srpx, Stam, Abca14, Pgm1, Stx2, Map3k1, Ikzf3,
Kyat1, Sox6, Defb29, Sec61a2, Prr15, Clasp1, Slc2a9, Ppp2r2c, Kcnb1, Ifitm2, Sel1l3, Vcan, Fbp2, Myef2, Cpeb1, Gm17087, Fam3a, Myo3a, Gcnt4, Cyp2s1, Ankef1, Ces4a, Slc25a18, Nabp1, Tcl1b3,
Casp9, Stag1, Git2, Klf17, Baiap2l2, Gpx6, Lipn, Nptx1, Plat, Tex15, Actc1, Zfp623, Mertk, Dynlrb2, Sprr5, Lhx4, Atg9b, Gadl1, Mcee, Pklr, Gm136, Extl2, Trbv5, Scgb1b2, Gm4491,
Ppp1cc, Obp2b, Gm20481, Ccl5, Cpxm1, Tex11, Brdt, Fbln1, Palm3, Ankub1, Fbxl18, Khsrp, Epb41l1, Tom1l1, Neil2, Gss, Ighv5-9, Tex2, Axin1, Prom1, Olfml3, Gramd2b, Itga2b, Nfya, Esrp2,
Spag8, Or1e31, Clxn, Sdc2, Snrnp200, Slc6a17, Ntng2, S100a7a, Ago3, Tmco1, Mgst2, Scap, Bap1, Gcnt1, H2ac12, Tex14, Ypel3, Col8a2, Crmp1, Rasd2, Cr2, Crb1, Osr2, Rnf17, Defb19,
Drc1, Ankrd60, Lims1, Kmt2d, Rsrc1, Slc9b2, Herc1, Rcn1, Lcn5, Thsd7a, Kcnj5, Tacr3, Hoxd3, Xkr9, Grin1, Olfm4, Lrtm2, Znhit6, Svep1, Ergic3, Morc2b, Tmem248, Mcm7, Slamf6, Cd300lg,
Mnt, Zfpm1, Ca2, Ep400, Pcbp4, Lurap1, Ccdc157, Fuz, Zfp354a, Syndig1l, Lsm6, Tkt, Tle6, Zfp236, Fbxw2, Jakmip2, Ltf, Gm10654, Tspan11, Acp7, Ddx19a, Galnt17, Snurf, Nipsnap3a, Rxylt1,
Cycs, Gjb6, Gm2381, Dusp15, Cops4, Ppp1r36, Slc51a, Btnl4, Gbp8, Mgat4b, Nubp1, Tff2, Siglec15, Phf11, Zp2, Rabep2, Il31, Lmnb1, Grm3, Sdr9c7, Ccdc121rt2, B3gnt5, Tmc6, Mbd2, Ccdc186,
Ctdspl, Pdcd10, Serpinb9c, Zfp119b, Spag5, Uqcrc1, Prkg1, Col18a1, Efcab15, Fut1, Cbfb, Cand1, Unc79, Iffo1, Mgst1, Lxn, Kcnh5, Tafa3, Ppm1b, Cftr, Hif1a, Klhdc2, Atg16l1, Rnf123, Adamtsl3,
Art5, Aqr, Cant1, Ap3b2, Dnmbp, Arhgef4, Ift81, Chrna4, Ca12, Sec11a, Chrdl1, Scara5, Satb1, Lztr1, Bbx, Hsf5, Prr18, Aknad1, Tbc1d30, Usp30, Antxrl, Mmrn2, Gm6133, Vipas39, Tmem259,
Zbtb8b, Zfp988, Nhs, Ripor2, Etv6, Or8d6, Tm4sf5, Gpat2, Mroh2b, Tacc2, Spaca7b, Plxdc2, Mrpl23, Cpa1, Ptpn1, Cfap54, Gabrr1, Usp10, Gstm7, Naip6, Slc16a5, Sohlh1, Abcc10, Kcnk18, Sgip1,
Naglu, Sox9, Myom2, Atf1, Otub1, Slc35e2, Capn8, Fancl, Gprc5d, Dlg1, Fancc, Cbr2, Fyn, Hook3, Hoxa9, Pik3ca, Drosha, Emcn, Kif19b, Atp8b2, Cdhr4, Ift46, Kcnma1, Asz1, Il16,
Luzp2, Usp49, Id4, Crygd, Zc3h18, Inhba, Eef2kmt, Foxb1, Bmp8b, Pabpc5, Haus5, Gbgt1, E2f8, Ifrd1, Polr1b, Abhd12b, Cdh26, Syt1, Fbxw7, Pkn3, Adgrb3, Cep350, Cdc14b, 4921513I03Rik, Tspyl3,
Tmem140, Ntng1, Stk10, Zfp277, Meltf, 2900092C05Rik, Ppp1r9a, Postn, Lsm5, Exoc1, Kcnt2, Mxi1, Tlr4, Hnrnpa1, Med12, Clcn1, Primpol, Lep, Clptm1l, Dao, Limch1, Maged2, Dagla, Pmm2, Thoc6,
Tmprss6, St6galnac3, Prss50, Slc35g2, Dscam, Recql, Prkab2, Ica1l, Acbd4, Dhtkd1, Zdhhc5, Tmem182, Rnf20, Gm28042, Ccdc175, Eya1, Lrba, Mpped2, Vstm4, Pih1d2, Bche, Pgc, Angpt4, Hnrnpf, R3hdm1,
Pard3b, Dnah14, Scnn1b, Gm13090, Cep85, Exoc7, Cdc42se2, Tafa4, Drgx, M1ap, Fcrla, Rfx3, Nrxn3, Ucp3, Rbms1, Defb42, Lrrc41, Cep55, Ighv2-2, Gtf2i, Tnik, Mbl2, Podxl, Chst4, Jam2,
Dcun1d4, Scnn1a, Txndc11, Chn1, Hkdc1, Hyal4, Actl11, Bcl2l15, Erbb4, Entpd3, Elp4, 1700018B08Rik, Pax6, Gm10308, Lef1, Ano4, She, Cldn18, Grin2a, Syt3, Gm21190, Arf4, Xxylt1, Spmip11, Gm10644,
Slc49a3, Foxc1, Tfpt, Shank1, Lmod1, B4galt3, Sptbn4, Prrc2a, Zmynd8, Krtap10-29, Tyw1, Mylip, Setd5, Camk1g, Cgn, Ccdc88a, Kdelr3, Cd55, Ppp5c, Prdm16, Mlxipl, Ttc8, Adra2b, Col4a1, Fbxl5,
Ldhd, Krtap15-1, Saxo1, Tmeff1, Arhgef2, Mrps18b, Hipk4, Clip1, Hexd, Paqr6, Gucd1, Bfar, Nup50l, Alpl, Vamp2, Pitx2, Ano9, Cpne1, Ptcra, Lpin3, Tgm5, Timm17a, Brinp1, Nfib, Irx4,
Psmf1, Myo7b, Tmem59l, Col6a3, Pacsin3, Cxxc4, Adgb, Tbc1d31, Cds1, Smg9, Ighv1-67, Syt14, Tceal7, Thoc7, Nmur2, Ism1, Myo5a, Pmepa1, Adgrf4, Sorcs3, Izumo1, Slc25a13, A330070K13Rik, Tktl1, Susd4,
Adamtsl1, Nup153, Pak6, Rps12, Atg2a, Prodh2, Slc2a12, Prdx1, Smpd4, Tmem63b, Foxd1, Utp6, Myl4, Etv5, Itgbl1, Nrros, Rcsd1, Pex11b, Brox, Slc5a3, Pcdha4b, Kcnn2, Srp72, Rabgef1, Hmgxb3,
Epo, Cnot8, B3galt5, Mettl8, Ctcfl, Hrh1, Arfgef3, Mrpl3, Arhgdig, Mras, Taf9, Tank, Sema5b, Stxbp6, Cdhr3, Pear1, Klc2, Golm2, Krtap14, Hes1, Zfp184, Lin7a, Pgap2, Cnga3, Clcn4,
Atp6v1d, Scp2, Lhfpl6, Lctl, Zfp869, Wdtc1, Tdg, Maob, Klhl2, 2200002J24Rik, Tmem87b, Col4a4, Hint2, Tapt1, Rrp1b, Pttg1ip, Prkab1, Ift140, Phykpl, Mgam, Gfra2, Cspp1, Vsir, Serhl, Lrrc52,
Disp3, Mtmr14, Kctd3, Syt16, Gm28051, Slurp1, Usp5, Emx1, Mmp9, Skor2, Romo1, Frg2f1, Igfbp3, Arhgap20, Psd4, Tyk2, Arhgap32, Dhx58, Timm8a2, Mylk, Vpreb1b, Col14a1, Slitrk5, Prlr, Scgb3a1,
Mia2, Neurog3, Osmr, Gzmc, Mix23, Ndufs3, Ppp1r42, Gpsm1, Jakmip1, Rsad2, Hemgn, Garin2, St3gal2, Gad1, Flnc, Gdap2, Ctnnal1, Wfdc2, Tns4, Scn4a, Pla1a, Tmem169, Dcaf8, Prss47, Calca,
Nfrkb, Comt, Commd8, Htr1a, Nob1, Mta3, Zcchc24, Scrib, Ppef2, Mael, 4930523C07Rik, Dlx6, Myt1l, Med28, Slc60a1, Ocln, Adgrb1, Togaram2, Tff1, Insig1, Dnajc10, C1d, Bccip, Mark1, Kndc1,
Sergef, Il4, Copb1, Grk3, Tnc, Ttll11, Fxyd2, Lrrc36, Myo1f, Krtap5-4, Ccdc159, Nudt1, Lypd2, Flvcr2, Tmem132c, Slc24a3, Adk, Sgpl1, Rcbtb1, Ttc7, Slc38a11, Tdrd1, Pex6, Dennd3, Scimp,
Spdye4c, Csrnp3, Ccndbp1, Ubash3a, Lyg1, Adar, Tdrkh, Mto1, Nhlrc4, Prkd3, Tfr2, Cyfip1, Cldn14, Scn5a, Mfsd2b, Duox1, Hspb8, Lancl1, Egf, Oca2, Msi1, Klk5, Macroh2a2, Srm, Cldn34a,
Stx1a, Fam20c, Hdgfl1, 1700069L16Rik, Ddx18, Nfkb1, Ankk1, Dusp3, Ppp1r21, Aym1, Spsb1, Clcn7, Tdrd12, BB014433, Rnf25, Nup85, Pemt, Zfp454, Or51e2, Apbb3, Fbxo39, Sec23a, Calb2, Gpbp1l1, Ankrd35,
Mei4, Aurka, Il1rl1, Larp4, Gngt2, Nosip, Gpaa1, Agbl2, Lipi, Arid3b, Ddc, Vars1, Wdr3, Pramel51, Zfp513, Trpa1, Aoc3, Slc25a12, Slc44a4, Gcg, Lpcat4, Kcne3, Pacrgl, Trac, Entrep2,
S100b, Kcnj15, Bace1, Tmem266, Gm9837, Pde9a, Mettl21c, Tbr1, Sned1, Arpc1a, G6pc2, Pabpc1, Arid4b, F2rl2, Psma4, Maml3, Dpf1, Memo1, Acer1, Ephx1, Vdr, Foxi2, Dnttip1, Ak1, Fxyd5,
Mrps18c, Tsacc, Plekha2, Ackr2, Rnf220, Ccm2, Pstpip1, Patl1, Rmnd5b, Mthfr, Gm5134, Mettl3, Col9a1, Gli2, Slc6a3, Reps1, Prss21, Gbp9, Ablim2, Tmem223, Prcd, Sp110, Mmp16, Dnajb6, Pus3,
Zfp850, Cpeb4, Prpf40b, Adam2, Colec11, 2410137M14Rik, Nod2, Fzd3, Edem2, Smco2, Or12j5, Hmgn3, Snai2, Adi1, Cwh43, Cd48, Atp6v1b1, Apbb2, Bcat2, Gas2l1, Sema3f, Zfp989, Sh3bp5, Zfp346, Tbcel,
Vmp1, Eri2, Or6d12, Trav13-4-dv7, Lingo2, Itgav, Ethe1, Ereg, Gm26897, Ampd3, Anks1b, Ctr9, U90926, C8a, Matn1, Elovl4, H2bc7, Erp27, Znfx1, Rspry1, Plxnb3, Scml4, Dcaf6, Myom1, Kpnb1,
Sprr2a1, Serp2, Asph, Casp16, Rictor, Ddx54, Sh3bgr, Snx31, Cyp26c1, Rnase4, Trim24, Dpysl5, Trim26, Sval3, Dio1, Gbp4, Adamtsl4, Cript, Frrs1, Panx1, Bdh1, Numb, Dop1a, Htr7, Gabbr2,
Gpr146, Nbea, Mical2, Itm2a, Slc2a10, Trpv5, Cdc25a, C1qtnf1, Akap12, Madd, Entpd2, Immp2l, Tm9sf4, Hscb, Sema3d, Adra1b, Drp2, Zcrb1, Rimklb, Txnl4a, Hif3a, Ttc39d, Mapk14, Ttc34, Rpl6,
Elovl1, Serping1, Msc, Epdr1, Slc25a10, Phyhip, Shld1, Elovl5, Adgrl4, Muc2, Egr4, Tmem178b, Cdh7, Wdr72, Urod, Hist1h2ap, Abcb4, Fbln5, Ceacam18, Tmem132a, Dock7, Stk25, Cpne4, Srrm2, Smn1,
Phf21b, Arhgap17, Taf6l, Rwdd3, Garin1a, Topaz1, Slc39a9, Atrip, Slc45a1, Tsc22d1, Lim2, Cpa2, Piwil2, Ablim1, Ago1, Wfdc21, Vwa5b2, Thbs1, Rnasel, Pou2f2, Mettl22, Krt34, Nsd3, Kcnh6, Mtus1,
Sstr3, Gimap1, Snapc4, Ier3, Zic3, Psmg2, Gpx4, Atp6v1g2, Marchf1, Gpatch11, Jup, Ebf1, Esrrg, Lbx1, Tmem238l, Dnah6, Ttc4, Gm11733, Dnase1, Actn1, Rfc2, Gm4131, Ndrg3, Kcnj10, Amn,
Klk1b9, Krt13, Erp44, Atp6v1g3, Slc30a7, Traf3ip3, Ttc24, Usp42, Slc6a11, Prex2, Ccdc171, Lrrc40, Tap1, Dtx1, Cacng2, Apc, Tpsb2, Clec2i, Diaph1, Tex9, Pls1, Snrk, Nol4l, Marchf8, Serpina3g,
Drc8, P2ry12, Cox8b, Rab25, Magi2, Rere, Coil, Begain, Trbj2-2, Galr1, Nelfcd, Trim30b, Renbp, Slc27a5, Pnma3, Actl6b, Gmeb1, Mfn1, Bcl11a, Nln, Mrps10, Sptan1, Jph2, Epha6, Gramd1b,
1700028J19Rik, Allc, Wwc2, Tmem132e, Ftmt, Fbxo41, Tmem41a, Arhgef7, Rnf39, Marchf10, Tulp1, Cd3g, Oas1g, Or5b108, Mnx1, Agfg1, Septin3, Kpna2, Cd200r1, Gpr173, Lypd10, Gm973, Gpld1, Chrdl2, Sack1e,
Itga5, Crisp2, Scd4, Ankrd26, Rab3b, Cldn24, Dnajc24, Zfhx4, Cox4i2, Trhr2, Kirrel3, AU041133, Sumf1, Rbm22, Rpain, Rprm, Tbp, Hira, Apela, Slc39a13, Serpina3a, Hcar1, Ccdc121, Pax2, Hc,
Slc13a5, Rbm42, Cipc, Fas, Oasl2, Pick1, Clic6, Tmprss3, Rgs3, Prtn3, Cmtm8, E2f7, Ptpn14, Ubxn8, Ighv8-2, Kcng1, Cd19, Btbd17, Hfe, Zfp827, Lix1l, Inpp5e, Pdf, Isoc2b, Nbeal2,
Vit, Pex5, Dolpp1, Loxhd1, Lrr1, Tatdn3, Wnt16, Cela3b, Unk, Gimap9, Col17a1, Wdr13, Cxcl11, Igsf5, Or10ak9, Alox12b, Neu2, Tmem35b, Gk2, Trem1, Rhpn2, Ehd4, Ssu2, Usp46, Sp5,
Stard13, Ankrd28, Zmat3, Mlh3, Msx3, Krtap2-22, Entpd5, Zdhhc15, Myod1, Cplane2, Mapk10, Dync1i1, Vps26c, Man2a1, Vwc2l, Gzmm, S100a9, Prss23, Vps53, Mrpl21, Arl14ep, Utp25, Anpep, Grap2, Tbc1d9b,
Gmfg, Cers4, Or8s8, Ppip5k2, Gm29427, Kcnq3, Hid1, Tstd2, Oplah, Fndc4, Loxl4, Mfhas1, Epn2, Lrrc28, Calm1, Aagab, Cntrob, Srsf9, Kiaa1522, Irf3, Crb2, Mcph1, Slc16a2, Rfk, Shisa9,
Pigq, Unc119, Coq9, Coro7, Cd209f, Zfp735, Asl, Itga9, Tulp2, Tpsg1, Hmgcl, Serpinb5, Hpd, Top1, Rnf19b, Zfp451, Mcoln1, Six6, Cidec, Slc38a8, Themis, Cd55b, Gm10309, Bicra, Rnf11,
Rorb, Fntb, Gpr135, Slc13a3, Fmo5, Ackr5, Cep19, Atp7b, Tmx2, Cog8, En1, Krt24, Cpne6, Sin3a, Rasgrf2, Il31ra, Smco1, Grb2, P2rx1, Ppig, Acsm3, Ighv3-8, Cnr2, Gramd4, Man2c1,
Nuggc, AW551984, Etfb, Ncstn, Usp19, Rnf149, Upb1, Rb1cc1, Ccdc154, Ddx51, E230025N22Rik, Ndrg1, Sf1, Insyn2a, Msrb3, Scgb1b3, Aldh18a1, Mpnd, Lrrc27, Arnt, Sucla2, Nicol1, AA986860, Zfp442, Veph1,
Vrk3, Unc5cl, Tspan33, Sirt2, Asxl3, Ucp1, Aadacl3, Snx10, Epha5, Acrbp, Camk2a, Mtnd4, Gm37389, Bnipl, Ush2a, Eef2k, Rps3a1, Asap1, Armh2, Zfp788, Usp43, Zdhhc17, Serpinf2, Ctsh, Map1a,
Nts, Ephx2, Cep250, Ttc13, Cdk4, Igkv4-61, Matn4, Slfn9, Sack1h, H2ac1, Cnot3, Pik3c3, Shmt1, Gpr176, Sstr1, Tfpi, Vps33b, Fyb2, Srgap2, Ift172, Taok2, Gcc2, Gm773, Islr2, Trabd2b,
Lbr, Gstm3, Cacng6, Ermap, St6galnac2, Calhm3, Ptgfrn, Cdip1, Adam19, Neto1, Senp6, Ldlrad3, Aanat, Ccl28, 8030474K03Rik, Doc2a, Yars1, Myh6, Bicral, Spx, Nkd1, Col13a1, Casr, Mettl21a, Col26a1,
Blcap, Abtb3, Speer4c2, Defb47, Caly, Kbtbd11, Txnl4b, Rtn1, Jsrp1, Zdhhc23, Polr2c, Pi4kb, Smad3, Henmt1, Kntc1, Irf4, Usp53, Kctd17, Pjvk, Slc14a2, Zfp595, Cpd, Proser1, Scube3, Pcdhga4

Transcription factor: Mecp2 (methyl CpG binding protein 2)
